Organism: Homo sapiens
Source: ChEA3 tissue library, colon
Content: genes co-expressed with the factor in samples of this tissue

Co-expressed genes (300):
RP11-497J7.2, ANGPTL5, RP11-40G16.1, PNLIPRP3, CDC27P2, RP11-169K16.8, CTD-2026G22.1, SFTPD, AC002985.3, SLN, CIDEA, CCDC178, RP3-369A17.6, TNNT3, ASIP, DRC1, OLFM3, RAP1A, CHURC1-FNTB, CTD-2616J11.11, INMT-MINDY4, CASQ1, CES1P1, FXYD6-FXYD2, THPO,
CD5L, SMIM43, PSD, RASGEF1C, CTD-2510F5.6, SLC5A7, SCN4A, RBAK-RBAKDN, GYPA, MARCHF10, HFM1, GKAP1, MAP7D1, S100A6, NSMCE1, ZNF833P, GARIN1B, AQP7P2, AQP7P3, RALYL, C7, KRABD1, VIT, TRIM63, CATSPER3,
PPP1R14A, COX7A1, ART5, LOXHD1, FABP4, CFAP61, MYL2, RP11-15K19.2, YBX3, ARPC4-TTLL3, ZFP91-CNTF, PRPH, CYP4B1, DHX40P1, CCDC181, AQP7P4, BST2, CTSF, C1orf54, RP11-641A6.5, DUSP26, MTCL3, WASHC3, DRC11, BEND5,
PDE1A, FAM13C, ABCC8, CDO1, MYL6, CD81, SYN1, DYDC1, NRAP, MPL, PLAAT5, SUMO1P4, THSD7B, AC008074.1, JAKMIP1, TAC1, RPS16, CASTOR1, CCDC154, HOXD3, DLGAP3, TRAV8-2, ALKAL2, NRG2, SPAG7,
TOR1AIP1, RP11-793H13.10, TCEA2, RAMP1, SYN2, ARHGEF25, HS3ST2, ZMAT2, PKIG, UPF2, RALBP1, SNHG28, RAB3IL1, ANP32B, DRP2, SNRPD2, TMEM59, KCNIP3, PPP1R3F, SAXO4, PPP3CB, MYOT, TMEM255A, ZNF222, PPP1R12C,
PSME1, FAM229B, SEC62, ADGRB3, GALNT15, ABCA8, VIP, TSKS, ZFP69, ZFYVE21, FMO2, GRIK5, CTF1, EVC2, TNNI2, HTRA1, ATP2B2, GRIN2C, KLHDC9, RP11-434D12.1, RARRES2, STX4, GEM, ENOX1, PTH1R,
AURKC, PCGF2, TMEM151A, SRPK3, SNCG, MTA3, CCDC102A, USP48, NAE1, CALD1, HOXD8, RABEPK, GRIK3, CYP2T1P, RP11-507K12.1, MTUS2, CASC3, ZNF385B, NDUFV2, SNTA1, SHANK3, LRRC23, FBLN1, RP11-343C2.11, RGS6,
PTPRA, CPQ, CCDC136, ODAM, NRXN2, LOC102724594, SDCBP, GSTM5, ABCB7, SLC26A10P, PTPRN, ANGPTL4, F8, TTBK1, VPS37D, HSD11B1, TLE6, ZDHHC1, ZNF221, ZCWPW1, PLEKHA4, TDRD3, STIMATE-MUSTN1, KLHDC1, CFAP36,
SLC35F1, MTIF3, EBF3, TFAP2E, SCNN1D, TRDN, UFSP2, NIPSNAP3B, PACSIN1, EIF2B3, MAEL, PCSK4, EIF2B4, LENG1, CHD3, FHL1, RNF112, DIRC3, RPL28, ZKSCAN7, CHST10, AIMP1, ABLIM2, KAT8, CAMK2B,
COLEC11, FCN3, OSMR, GNB3, ZNF622, DCTN2, ATOX1, ELFN1, PDE6B, FBXL5, SOBP, HDDC2, CRISPLD1, RTF2, HCN1, GAP43, ANO2, ZNF846, AC002310.11, TLE5, ATP6V0C, MAMSTR, LIX1L, ALOX15B, GMPR,
CHRDL2, INTS10, CUTC, LUC7L3, RHOA, STX1B, CCNA1, FRA10AC1, BEX1, LARP7, IL11RA, ATP8A2, SRSF11, COPS2, EBF4, TRIM9, MRPL53, UROD, SLC17A7, TMEM219, NYAP1, VASP, NSMCE4A, KLHL13, MYH13,
PRDM16, DDRGK1, RAD17P1, CREB3, TMEM132C, ENTPD3, LAMTOR2, CLGN, LGALS12, ATP2A1, ING4, KRABD3, SFRP4, CSDE1, INTS9, ZMYND10, IL34, PCGF1, WBP2, CRYZ, PTS, SLC29A1, RNF167, NPR1, ZFP37

Transcription factor: IRX6 (iroquois homeobox 6)
